# cysteine-S-conjugate beta-lyase activity

Organism: Arabidopsis thaliana
Source: Gene Ontology annotations
Aspect: molecular function
Evidence codes: IDA direct assay; IEA electronic annotation; IMP mutant phenotype

Catalysis of the reaction: S-substituted L-cysteine + H2O = a thiol + NH4+ + pyruvate.

Genes annotated directly (2):
- CBL (cystathionine beta-lyase): enables, IDA PMID:11402193; IMP PMID:31002461; IDA PMID:8541513; IMP PMID:8541513; 1 more
- CORI3 (Tyrosine transaminase family protein): enables, IDA PMID:12525491

Identifier: GO:0047804
Synonyms: cysteine-S-conjugate b-lyase activity
Parent terms: is a carbon-sulfur lyase activity
